Organism: Candida albicans SC5314
Source: Gene Ontology annotations
Aspect: biological process
Evidence codes: IEA electronic annotation

Genes annotated directly (2):
- CDC28 (cyclin-dependent serine/threonine-protein kinase): acts upstream of or within, IEA
- IPL1 (aurora kinase): acts upstream of or within, IEA

GO term: positive regulation of mitotic chromosome condensation
Any process that activates or increases the frequency, rate or extent of mitotic chromosome condensation.
Identifier: GO:1903380
Synonyms: up regulation of mitotic chromosome condensation; up-regulation of mitotic chromosome condensation; upregulation of mitotic chromosome condensation
Parent terms: is a positive regulation of cell cycle process; is a regulation of mitotic chromosome condensation; is a positive regulation of chromosome condensation
Regulates: positively regulates mitotic chromosome condensation
